Kinome_277
Homo sapiens, DSigDB

Evidence: kinase inhibitor profiling, Roche panel

Targets (3):
- CDC7 (cell division cycle 7): Ki 0.794328 nM
- CLK4 (CDC like kinase 4): Ki 3.98107 nM
- ROCK2 (Rho associated coiled-coil containing protein kinase 2): Ki 12.5893 nM
